# nuclear RNA surveillance

Organism: Saccharomyces cerevisiae S288C
Source: Gene Ontology annotations
Aspect: biological process
Evidence codes: IMP mutant phenotype

A process that identifies and degrades defective or aberrant RNAs within the nucleus.

Genes annotated directly (1):
- EFG1 (Efg1p): involved in, IMP PMID:29481617

Further genes annotated to more specific terms (36):
- AIR1 (TRAMP complex RNA-binding subunit)
- AIR2 (TRAMP complex RNA-binding subunit)
- CSL4 (exosome non-catalytic core subunit CSL4)
- DIS3 (exosome catalytic subunit DIS3)
- GBP2 (single-stranded telomeric DNA-binding/mRNA-binding protein)
- HRB1 (mRNA-binding protein)
- JHD2 (histone demethylase)
- LRP1 (Lrp1p)
- MLP1 (Mlp1p)
- MPP6 (Mpp6p)
- MRD1 (RNA-binding ribosome biosynthesis protein MRD1)
- MTR3 (exosome non-catalytic core subunit MTR3)
- MTR4 (ATP-dependent RNA helicase MTR4)
- NAB3 (Nab3p)
- NRD1 (Nrd1 complex RNA-binding subunit)
- PAP2 (non-canonical poly(A) polymerase PAP2)
- PRP18 (mRNA splicing protein PRP18)
- RAI1 (decapping nuclease)
- RAT1 (ssRNA exonuclease RAT1)
- RNP1 (Rnp1p)
- RRP4 (exosome non-catalytic core subunit RRP4)
- RRP40 (exosome non-catalytic core subunit RRP40)
- RRP42 (exosome non-catalytic core subunit RRP42)
- RRP43 (exosome non-catalytic core subunit RRP43)
- RRP45 (exosome non-catalytic core subunit RRP45)
- RRP46 (exosome non-catalytic core subunit RRP46)
- RRP6 (exosome nuclease subunit RRP6)
- RRT5 (Rrt5p)
- SAC3 (Sac3p)
- SBP1 (Sbp1p)
- SGN1 (Sgn1p)
- SKI6 (exosome non-catalytic core subunit SKI6)
- SUS1 (Sus1p)
- SWT1 (mRNA-processing endoribonuclease)
- THP1 (Thp1p)
- TRF5 (non-canonical poly(A) polymerase TRF5)

Identifier: GO:0071027
Synonyms: nuclear aberrant RNA catabolic process; nuclear RNA quality control
Parent terms: is a RNA surveillance
Child terms with annotated genes: nuclear mRNA surveillance (31); nuclear polyadenylation-dependent rRNA catabolic process (19); nuclear polyadenylation-dependent snoRNA catabolic process (5); nuclear polyadenylation-dependent snRNA catabolic process (5); TRAMP-dependent tRNA surveillance pathway (16); nuclear polyadenylation-dependent CUT catabolic process (10); antisense RNA transcript catabolic process (5)
